GO term: Golgi cisterna
Species: Danio rerio
Database: Gene Ontology annotations
Description: Any of the thin, flattened membrane-bounded compartments that form the central portion of the Golgi complex.
Identifier: GO:0031985
Synonyms: Golgi apparatus cisterna
Parent terms: is a Golgi apparatus subcompartment; part of Golgi stack
Child terms with annotated genes: Golgi cis cisterna (4); Golgi trans cisterna (1); Golgi medial cisterna (2); Golgi cisterna membrane (52)
Aspect: cellular component
Evidence codes: IBA biological aspect of ancestor

Genes annotated directly (2):
- rab34b (RAB34, member RAS oncogene family b): is active in, IBA
- golga5 (golgin A5): is active in, IBA

Further genes annotated to more specific terms (55):
atp2c1 b4galnt3a b4galnt3b b4galnt4a b4galnt4b b4galt2 b4galt3 b4galt4 b4galt5 b4galt7 chpf2 chpfa chpfb csgalnact1a csgalnact1b csgalnact2 ft1 ft2 fut7 fut8a fut8b fut9b.1 fut9b.2 fut9b.3 fut9b.5
fut9b.6 galnt1 galnt2 golga2 golph3b golph3l gosr1 gphra hace1 inpp5e necab3 psenen sar1aa scfd1 si:ch1073-440p11.2 si:dkey-199f5.8 slc30a5 slc30a7 sort1a sort1b st3gal1 st3gal1l st3gal2 st3gal3a st3gal3b
st6gal1 st6gal2a uxs1 yipf6 zmp:0000001132
